# post-mRNA release spliceosomal complex

Organism: Rattus norvegicus
Source: Gene Ontology annotations
Aspect: cellular component
Evidence codes: IBA biological aspect of ancestor; IEA electronic annotation; ISO sequence orthology

A spliceosomal complex that is formed following the release of the spliced product from the post-spliceosomal complex and contains the excised intron and three snRNPs, either U2 or U12, U5, and either U6 or U6atac.

Genes annotated directly (4):
- Xab2 (XPA binding protein 2): part of, IBA; IEA; ISO
- LOC108350623 (small nuclear ribonucleoprotein F-like): part of, IEA
- Syf2 (SYF2 pre-mRNA-splicing factor): part of, IBA; IEA; ISO
- Crnkl1 (crooked neck pre-mRNA splicing factor 1): part of, IBA; ISO

Genes annotated directly: part of, IBA (4):
- Cwf19l1 (CWF19 like cell cycle control factor 1)
- Isy1 (ISY1 spliceosome associated protein)
- Sde2 (spliceosome associated SDE2)
- Yju2b (YJU2 splicing factor homolog B)

Genes annotated directly: part of, IEA; ISO (9):
Snrpb, Snrpf, Eftud2, Bcas2, Snrnp40, Dhx15, Prpf8, Bud31, Rbm22

Genes annotated directly: part of, ISO (19):
- Aqr (aquarius intron-binding spliceosomal factor)
- Cdc40 (cell division cycle 40)
- Cdc5l (cell division cycle 5-like)
- Cwc15 (CWC15 spliceosome-associated protein)
- Cwf19l2 (CWF19 like cell cycle control factor 2)
- Plrg1 (pleiotropic regulator 1)
- Ppie (peptidylprolyl isomerase E)
- Ppil1 (peptidylprolyl isomerase like 1)
- Prpf19 (pre-mRNA processing factor 19)
- Snrpa1 (small nuclear ribonucleoprotein polypeptide A')
- Snrpb2 (small nuclear ribonucleoprotein polypeptide B2)
- Snrpd1 (small nuclear ribonucleoprotein D1 polypeptide)
- Snrpd2 (small nuclear ribonucleoprotein D2 polypeptide)
- Snrpd3 (small nuclear ribonucleoprotein D3 polypeptide)
- Snrpe (small nuclear ribonucleoprotein polypeptide E)
- Snrpepl2 (small nuclear ribonucleoprotein polypeptide E like 2)
- Snrpg (small nuclear ribonucleoprotein polypeptide G)
- Snrpgl1 (small nuclear ribonucleoprotein polypeptide G like 1)
- Snw1 (SNW domain containing 1)

Further genes annotated to more specific terms (2):
- Tfip11 (tuftelin interacting protein 11)
- Gcfc2 (GC-rich sequence DNA-binding factor 2)

Identifier: GO:0071014
Parent terms: is a spliceosomal complex
Child terms with annotated genes: U2-type post-mRNA release spliceosomal complex (3)
